hsa-miR-2392
Homo sapiens, Harmonizome dataset TargetScan Predicted Nonconserved microRNA Targets

Link: http://www.targetscan.org/cgi-bin/targetscan/vert_70/targetscan.cgi?mirg=hsa-miR-2392
Set type: microRNA
Association: target gene-microRNA associations predicted using nonconserved miRNA seed sequences
Measurement: association by computational motif search

Genes (470):
SIGLEC1, ERVV-2, VWA2, CBFB, ISL1, KIT, SMURF2, FGFR1OP2, NDUFS5, MBNL3, TNFRSF9, SLC26A3, IGSF5, RUNDC3A, PKP1, KLRK1, BHMT, TFDP2, RNFT1, UBAP1L, PSMB5, OPRM1, GEMIN4, KLRC4-KLRK1, KCNK17,
PPP3CA, CYP4F2, CYP4F3, ZFP62, TRPC6, H2AZ2, DERL3, CHGA, TRIM35, CCSAP, BHLHE40, FAM222B, IQCB1, NPY, CNTNAP1, FTSJ3, GNG13, WDR77, LEFTY2, B3GALT5, ELMOD3, ASB14, CKMT1A, NUSAP1, SLC33A1,
CAMK4, CKMT1B, GOT2, TMPPE, SLC36A2, PCDHB12, CEACAM5, WDR64, STAC, CLEC12A, EFNB3, C6orf62, PNMA8B, GPR61, DCTN4, BICRAL, SLC51B, FIBIN, KRTAP9-4, KRTAP9-8, ACTB, TBC1D2B, GTF2F1, CPE, GABRP,
SMARCE1, NFASC, CLDN10, KLHL3, CXCR5, UBE3B, GON4L, KRTAP9-2, PLA2G2A, MTHFD2L, MLF2, CPLX3, ZNF17, MBD1, FAM218A, MIR9-1HG, FABP3, RABL2A, RABL2B, SEM1, CLSTN2, SSBP2, TACR1, ZDHHC22, PRDM1,
VASH2, SEC22C, SELL, COLEC10, FRMD1, GRAMD1C, YOD1, NACAD, MED8, ZBTB11, KIR2DL1, IQUB, CCNYL1, CLDN2, CNGA3, CYP3A4, TRIM27, PPP6R3, KIR2DL2, SLC15A2, SERPINF2, POLE3, USF3, DENND2C, UBE2L6,
EVI2B, NLE1, LRRC7, FHIT, GOLGB1, NEFL, SPEF2, PDGFC, LRP3, ZNF384, BLOC1S3, AMOTL1, NUP205, AP3D1, CDC42, SLC35E4, MYOZ1, TRPM6, RAD23B, INHBB, MKRN1, C22orf23, SLC25A21, SLC25A19, DMXL1,
MIP, PAFAH2, LDB2, SLC22A7, IGF2, NBPF14, TREML2, RAB23, CYCS, ZNF250, MEGF10, PODN, FAM199X, SP6, KLK13, GTPBP2, ELMO1, TTF2, SLC19A2, WFDC8, CDK12, SPHKAP, GRIA4, SHCBP1, CXCL9,
VAMP1, SEC16A, COL25A1, ZFAT, FBXW4, PECAM1, G6PC1, MINPP1, ZC3H12A, CD101, DNAJB9, SMAD7, CLIC4, FURIN, SMYD1, NSF, KLHL25, CTU1, ZBTB3, ARVCF, REEP2, IGSF10, CYP19A1, TJAP1, TOX4,
ZDHHC3, ZKSCAN8, BPIFA3, ALDH6A1, OPALIN, ZNF680, SLC25A36, SPATA9, ASPH, RPL32, DNAJC12, C16orf82, SFTPC, KBTBD7, HMMR, NTRK3, DDX20, GATM, TM2D2, FCRL5, MYCBP, VPS37C, LY86, NECAB2, CACNA2D4,
DRP2, C1orf56, PLEKHO2, PAFAH1B2, ZNF324B, CHST6, TRAPPC3L, OTUD4, BRCA2, FOXN1, BMPR1A, LRSAM1, FAM13C, C1orf21, EED, CD209, RTN3, RYBP, FGD3, PAX4, CAVIN1, EPHA8, SLX4, GPC6, SPTY2D1,
UNG, NDUFA10, RBPJ, PCDH7, PLEKHF2, DDX11, PLEKHG5, FGF2, RALB, ACTR1A, UFM1, GPKOW, RGS18, TBL3, RNF111, BCAS3, NUP98, BRPF3, SETD5, OGFOD1, SLC25A53, ZNF561, TBC1D30, ZNF875, CLEC4M,
MRPS14, CNIH1, WDR72, ATPAF1, DUSP18, PAQR9, PRR14, DMRT1, ETV3L, KIF1B, ERMAP, GSTA2, GSTA1, MAP4K2, ZNF865, IL12A, RAB3GAP2, RNASE11, NEB, RRP7A, NDRG3, EFCAB13, MRTFA, LY6G6C, CLDN6,
LGI1, GCC1, CARD8, COX10, PROK1, LCMT2, AKR1D1, UBXN10, CHRM5, SPRY3, SERPINB13, COX6B1, EPOR, CALHM1, KRTAP9-3, ST3GAL5, NSMCE1, ENDOD1, PSMB11, UGT2A2, PHETA2, NFE2L3, ANKRD13C, DISP2, AIF1,
SKIDA1, N4BP2L1, ATG2B, SLAMF8, SOX5, TAFAZZIN, ZNF813, SLC25A28, GID4, LAT, NEUROD2, CLEC2A, RIC8B, BCAM, COA1, FBXO32, LARP1, HYDIN, UGT2A1, RBM28, YEATS4, KRT4, MMRN1, MCOLN3, VMP1,
FLG2, C8orf33, CALCR, RALGPS2, TMEM139, DHX34, CCDC34, CLHC1, NBN, ACAA2, POLR1H, APCDD1L, NHLRC2, NBPF15, GTF2E1, MBD3L2, RASAL2, RAB14, NFATC2IP, IQSEC3, CHRNB2, RBFOX1, BICC1, TRIP6, EPB41L5,
CRISP1, RPTN, DNAJC5G, DBNDD1, ADRB3, ESRRB, OSER1, PLCB1, SNAP91, GPX6, PARG, NSUN4, GASK1A, LRRC28, VAPA, ADAMTS16, SYNGR2, TUBD1, PCDH10, CDH17, RPAP3, SNED1, CAMK2N2, NRAS, SQSTM1,
RTP4, MBD3L5, MBD3L4, KCNA10, MBD3L3, CSRNP2, NSFL1C, GNB1, SYS1, KLF14, NDUFS2, FLRT3, CTSK, RNF34, CD2, FAM177B, GOLT1B, TSHZ2, KRT80, SLITRK3, SLC8A1, CPNE5, IGF2BP1, CSMD3, PIANP,
ALPL, RET, TMEM229A, NIPAL3, ROBO4, ITGA6, SNX14, MRPL45, ATXN7L1, CTBP2, SOX13, C2, TNFSF9, MUC20, CIMIP2B, FBXO34, KAT7, EZH1, ZNF556, MINK1, EIF1AX, ZFYVE27, KRT6B, YIPF1, MOB3C,
FATE1, ZNF623, TMEM37, SMG1, LRP10, DSEL, BPIFB4, SPRR4, ESRRG, NRP2, SMUG1, TOMM70, TBL2, RYR2, TCF20, CD53, ITGA4, UBP1, NADK2, TTC33
